Gene set: ERCC3
Species: Homo sapiens
Database: Enrichr library BioPlex 2017
Set type: proteins that physically interact with the named protein or belong to its complex
Resource: http://bioplex.hms.harvard.edu/

Genes (18):
ZNF143, COX11, BCR, ERCC5, GTF2H5, LRRC41, GTF2H2C_2, LZTS2, CCNH, GTF2H2, GTF2H4, GTF2H3, USP7, MNAT1, GTF2H1, CDK7, NSUN2, FGL1
